CSRNP1 (cysteine and serine rich nuclear protein 1)
Homo sapiens, ChEA3 tissue library, muscle

Content: genes co-expressed with the factor in samples of this tissue

Co-expressed genes (300):
JUNB, ATF3, IER2, GADD45B, NFKBIZ, DUSP1, NR4A1, JUND, KLF6, DUSP2, ZFP36, SOCS3, NR4A2, LINGO2, C11orf96, FOS, STRA6, PROK1, PELI1, TLE3, CCDC184, EGR1, MCHR1, EGR2, RELB,
FLT1, DIO3, SELE, PDPN, PITX1, SH2D2A, TAFA5, PPP1R15B, RHOB, PIM1, CHSY1, NFKB2, NPW, PPP1R15A, BAIAP2L1, MAFF, TDO2, KDM6B, ETV3, ARHGEF3, CEBPD, SERPINB9, SP6, NKD2, RSPO2,
NFKBIA, TYMP, TNFRSF18, NUAK2, IGFL2, BEGAIN, CXCL2, KRT16, KRT6C, KRT6B, DNAJB1, TUBB2B, SPINK6, FOSB, ARSI, JUN, EGR3, AFAP1L2, SMAD7, CILP2, DUSP8, HSPA1B, NFIL3, STK24, ICAM1,
VWA1, SFN, FOSL2, KLF2, LEMD1, LRFN5, RGS1, GALNT8, TNC, SALL4, CXCR4, SH3TC1, SPRR2D, ETS2, LAMC3, KIF21B, NFKBIE, SLC39A2, ODAPH, SOWAHC, GJB3, HSPA1A, ARHGEF19, KRT6A, AQP1,
LIMD2, C17orf107, ENTREP2, ITPRIP, GPR20, ARID5A, EFNA2, MERTK, KRT16P1, GRIN2D, BCL3, TTLL8, MDFI, FGFR2, BHLHE40, CLDN4, NOTCH1, DPPA2, LAMP5, PRMT2IP, EVX1, STXBP6, KCNQ2, TNFAIP2, TTC21A,
KRT14, KRT16P3, ADAMTS4, PIM3, DKK2, MIDN, MFHAS1, GAS7, LYN, ELOVL2, F2RL1, RALGDS, KRT17, CRISPLD2, CEMIP2, LPAR2, USP36, RND1, KANK4, XBP1, HOXD12, JAK3, MCL1, GNAI1, IRF1,
TBX3, LRRC3, ANO1, IL2RB, TLNRD1, AGPAT4, TLX1, TENT4A, CMIP, L1CAM, GGT1, CRY1, GABRQ, RYBP, RAB20, AC009014.3, PPRC1, LIN28A, TMEM215, CHRDL2, LEF1, GUCA1A, FAM163B, KIF5C, H3-3B,
CD83, KRT16P5, CTBP2, TNFAIP3, ZBTB21, SALL3, PRAC2, WHRN, PKP3, SLC17A9, SERTAD1, KRT16P4, U2AF1, WFDC2, ETS1, APBA2, MEST, ZC3H12A, MMP28, HIVEP3, BAMBI, PITX2, EGR4, PITPNC1, GNA13,
KRT16P2, C2CD4C, SEC24A, FLNB, TGIF1, SPRY4, LTB, MAP3K8, RHOU, FOXP4, UNC5A, GLI3, GTPBP1, FZD10, LIMK2, TUBB2A, SPRR1B, RPS6KA1, GPX5, F3, PRKD2, S1PR3, COL27A1, TRIB1, HTR1E,
FSCN1, WFDC1, HILPDA, FOXA3, TBC1D10A, SULT4A1, CELSR3, BAIAP2, SBNO2, NUDT10, IVNS1ABP, SPINT1, HOXB8, NFKB1, HOXD11, ZSWIM4, EPHA2, BTG3, GPRC5A, IER5, KRT19P2, REM2, PLK3, UPP1, MMP9,
EGFL6, LUM, TRAF4, ARID3A, MGAT5B, KCNK5, TMPRSS11E, CCN1, ZFP36L1, URAD, GFRA3, SERPINB5, SEPTIN6, SPRR1A, ZBED2, HSPH1, SOWAHB, SOCS2, ZDHHC18, TNFRSF10B, ZSWIM6, CMKLR1, BARX1, RP11-185O21.1, ITPKC,
SEMA4B, MMP25, HOXA13, PLEKHG3, PGGHG, RP11-486B10.4, MRTFA, KRT16P6, DGAT2L7P, SSX4, SSX4B, CXCL14, NOL4L, ENTPD3, GJB2, ARL5B, KRT19, DSG2, HS3ST3B1, HSPA7, PELI2, SLC22A3, EFNB1, CTRB2, CBARP
